microRNA set: CUCUGGG
Species: Rattus norvegicus
Database: miEAA, miRBase Seed family mature

microRNAs (2):
rno-miR-326-3p, rno-miR-330-5p
